# SCOC

Organism: Homo sapiens
Source: Harmonizome dataset Pathway Commons Protein-Protein Interactions
Set type: interacting protein
Association: protein-protein associations from low-throughput or high-throughput protein-protein interaction data
Measurement: association by data aggregation

short coiled-coil protein. This gene encodes a short coiled-coiled domain-containing protein that localizes to the Golgi apparatus. The encoded protein interacts with ADP-ribosylation factor-like proteins. Pseudogenes of this gene are found on chromosomes 1 and 14. Alternative splicing results in multiple transcript variants. [provided by RefSeq, Apr 2009] (NCBI Entrez Gene Database, 60592)

Genes (73):
ACIN1, AP3B1, AP3D1, AP3M1, AP3S1, ARL1, ATAD3A, C1orf35, CADM1, CLNS1A, CSNK2A1, CSNK2A2, CSNK2B, CWC22, CWC27, DCAF1, DDB1, DHX15, DKC1, DPY30, DYNLL1, EIF2B2, EIF2B4, ENY2, EPB41L1,
EPB41L2, EPB41L3, ETS1, FEZ1, FEZ2, GID8, GPATCH8, HSPA12A, ITSN1, KANK1, LYAR, MAP1LC3B, MAPK8, MLLT3, NAF1, NRF1, NUMA1, PIP4K2A, PIP4K2B, PIP4K2C, PLA2G12A, PNN, PRMT5, PRP4K, RANBP9,
RBFA, RNPS1, RPS15, SAP18, SCHIP1, SCML1, SETD1A, SNRPB, SRRM1, SRRM2, TAF2, TGOLN2, UBC, VANGL1, WDR26, WDR77, YWHAB, YWHAE, YWHAG, YWHAH, YWHAQ, ZC3H18, ZRANB2

Link: http://www.ncbi.nlm.nih.gov/gene/60592
